Decreased T cell activation
Homo sapiens, DisGeNET, all sources

UMLS: C1846550
Class: Finding

Score 0.1 to 0.3 (6):
CASP8, CD40LG, LEP, LEPR, EPG5, MAGT1
